TPRX1 (tetrapeptide repeat homeobox 1)
Homo sapiens, ChEA3 tissue library, endocrine glands

Content: genes co-expressed with the factor in samples of this tissue

Co-expressed genes (300):
CTRB1, MEIOSIN, RP11-166N6.1, ACTG1P22, SPDYE21, CTD-2518G19.1, RP11-368M16.3, RP11-163E9.1, SYT2, RPL32P34, CH17-39B16.1, AP000349.1, AP000349.2, IL17B, FCF1P3, UBA52P6, FAM27D1, RP11-61F5.1, CLEC20A, RPL36AP53, CTC-432M15.3, PDE6C, ZNF72BP, RP11-218F4.2, RP11-1217F2.1,
RPLP2P1, ELOCP2, PSMC1P6, POU5F1P2, OR2H1, AC005102.1, USP12PX, RHOXF1P2, SYCN, RP11-224O19.5, RP11-432B6.1, RP11-498M14.2, RP11-430C1.2, SPCS2P3, MED28P4, RPL21P66, RP11-451M19.2, RPSAP57, FMO8P, HNRNPA3P11, RP11-963H1.1, PDCD5P2, RPS3AP50, RP11-552E4.2, RAD51AP1P1,
RP11-136H13.2, RP11-219H23.1, RP11-147I11.1, RP11-293D9.2, CTC-425K20.1, KCNMB3P1, RP11-453D16.1, RP11-4M23.7, RPL12P5, RPL23AP27, RP11-578F21.3, RP11-484D4.3, AHCYP3, RPL7P55, RP11-560I19.2, RPL23P10, HSPE1P23, AC007390.4, RPS3AP42, VN2R10P, RP11-616L12.4, EIF3LP3, RPS27P20, HIGD1AP3, RP5-849L7.1,
RP3-461P17.6, RP11-568J23.1, RPL30P14, MRPL50P4, TRGV7, HMGB1P18, RP11-337C18.4, RP11-321A17.3, RP1-212G6.4, ARID3C, RP11-98E6.1, RPL23AP88, RP11-45P15.2, TRMT112P6, RP11-298A10.1, MTND5P21, HMGN2P41, MTND6P19, RP11-413E6.11, SNRPCP6, ZAR1L, RP11-561N12.2, ZNF541, MTCO3P11, RPSAP55,
RPL30P3, BCRP4, CTD-2299E8.1, RPS20P1, RP11-478C6.5, SNRPGP5, PRAMEF17, AC021876.4, RP11-574M7.2, HIGD1AP14, OSTCP5, RPL10AP5, AP1B1P1, BCAP31P1, RSL24D1P11, HMGB1P26, RP1-249H1.3, RPL3P13, CICP18, EGLN3P1, RP11-384B12.2, NR1I2, STARD6, RP3-509I19.6, CLEC18C,
RPL21P136, RP11-428L21.2, LOXL3, RPL23AP23, RP4-800M22.1, CTB-47B11.1, RP11-106J23.1, GON7, AURKAP1, AC007383.6, RAB11AP1, YBX1P2, RPL26P31, MTND5P14, ZBTB8OSP1, GJA6P, RP11-522B15.1, RP11-18B16.1, LAPTM4BP1, EBLN2, RP11-480G7.2, RPL23AP49, OR7E162P, RPS3AP40, AC104634.3,
TMEM256P2, RP11-141C7.3, RP11-216N21.1, HNRNPCP8, MEIG1, TBCAP2, CTRB2, RP1-95L4.3, RPL18P11, CTD-2315A10.1, AF196972.4, AC024937.6, RPL15P21, RP13-128O4.3, AL022237.3, AC009502.1, RP11-182I10.1, RPSAP33, LSM3P5, CETN4P, RP11-386M24.4, RP11-548K12.6, GHC-210E9.2, RPL23AP16, RP11-72H11.1,
ATP6V1G2-DDX39B, KLHL1, PPIAL4D, RP11-364B14.3, RPSAP25, RP11-483K5.2, OR1J1, R3HDM2P2, RP11-374M1.10, SUPT4H1P1, RP3-406A7.5, MED28P8, RP11-267M23.6, RP11-228M15.1, RPS3AP30, RP11-114M5.3, SPACDR, KCNMB3, SDHAP3, TUBB3P1, RPL23AP67, HK2P1, RP11-1109M24.13, PGAM1P10, RP11-462D18.2,
AC073063.10, CCNE1, RPS15AP6, AC055733.1, RPL23AP60, MED30, RP11-198M15.1, LYLDT1, SDR16C6P, DHH, TNNI3, RPL3P10, RP11-572F4.1, RPS3AP33, RP11-654E17.2, RP3-393E18.1, AC008694.2, AC144838.3, PAGE4, PRDX4, SLC22A13, VN1R2, MCFD2P1, NPM1P51, AC005300.5,
RP9P, RP11-481A20.10, RP11-259P15.4, RPS3AP9, RP11-689J19.1, APOC4, CCDC77, TBC1D3D, SPINK4, HSPE1P2, RPSAP23, AC019181.3, PRELID1P4, SMIM35, EIF4BP5, EIF4A1P9, FOXR1, TYR, MRPL2P1, RP11-537I16.2, AQP11, TCP1P1, BTF3P7, RP4-635A23.4, RP11-15E18.5,
TRIM74, FGFR4, SPATA31E3P, AC104076.2, RBMX2P3, SNX6P1, GABRR2, CTD-2349P21.1, RP11-335G20.7, EIF1P7, CTD-2587H24.4, GPR32, ATAT1, ZFP57, PAQR9, IL18BP, NDUFB4P1, RP11-344H11.5, RP11-423E7.1, AC007163.1, EMC9, TAS2R15P, MSL3B, POGLUT2, AMHR2,
AL137860.1, RPL6P30, RPS3AP39, AC016142.1, AC104981.1, AL133335.1, SF3A3P2, EBP, AC066615.1, TGM6, RPL29P2, SNRPCP2, C8orf74, RAB40C, LECT2, RPL32P31, RPL5P4, DDX55P1, AC003006.7, RPL5P7, MTND5P7, RP4-641G12.3, ATP6V1G2, MTND5P6, GOLGA6L3P
